WAY-312241
Homo sapiens, Probes & Drugs

Targets (16):
- CYP3A4 (cytochrome P450 family 3 subfamily A member 4): biochemical pActivity 5.0
- MEN1 (menin 1): biochemical pActivity 4.85
- CYP2C9 (cytochrome P450 family 2 subfamily C member 9): biochemical pActivity 6.05
- RAB9A (RAB9A, member RAS oncogene family): biochemical pActivity 5.4
- KDM4E (lysine demethylase 4E): biochemical pActivity 4.55
- HPGD (15-hydroxyprostaglandin dehydrogenase): biochemical pActivity 4.55
- RORC (RAR related orphan receptor C): biochemical pActivity 5.92
- OPRK1 (opioid receptor kappa 1): biochemical pActivity 5.02
- NPC1 (NPC intracellular cholesterol transporter 1): biochemical pActivity 5.45
- KMT2A (lysine methyltransferase 2A): biochemical pActivity 4.85
- SMN1 (survival of motor neuron 1, telomeric): biochemical pActivity 5.45
- ALDH1A1 (aldehyde dehydrogenase 1 family member A1): biochemical pActivity 4.42
- LMNA (lamin A/C): biochemical pActivity 4.6
- CYP1A2 (cytochrome P450 family 1 subfamily A member 2): biochemical pActivity 6.95
- CYP2C19 (cytochrome P450 family 2 subfamily C member 19): biochemical pActivity 6.2
- MAPT (microtubule associated protein tau): biochemical pActivity 5.38
